Organism: Mus musculus
Source: Enrichr library MGI Mammalian Phenotype 2017
Set type: genes associated with a phenotype

Genes (10):
- Nf2 (neurofibromin 2)
- Prdx1 (peroxiredoxin 1)
- Smarca4 (SWI/SNF related, matrix associated, actin dependent regulator of chromatin, subfamily a, member 4)
- Cdkn2a (cyclin dependent kinase inhibitor 2A)
- Wif1 (Wnt inhibitory factor 1)
- Prkar1a (protein kinase, cAMP dependent regulatory, type I, alpha)
- Msh2 (mutS homolog 2)
- Apc (APC, WNT signaling pathway regulator)
- Sav1 (salvador family WW domain containing 1)
- Wwox (WW domain-containing oxidoreductase)

Set: MP:0003789 increased osteosarcoma incidence
